# CABIN1

Organism: Homo sapiens
Source: miEAA, NPInter mature

microRNAs (11):
- hsa-miR-185-3p
- hsa-miR-1226-3p
- hsa-miR-17-3p
- hsa-miR-25-3p
- hsa-miR-16-1-3p
- hsa-miR-3151-5p
- hsa-miR-541-3p
- hsa-miR-151a-3p
- hsa-miR-92a-2-5p
- hsa-miR-654-3p
- hsa-miR-331-3p
